POLR2AphosphoS2_CH12.LX_mm9_1 (part 2 of 2)
Mus musculus (genes given as human orthologs), Harmonizome dataset ENCODE Transcription Factor Binding Site Profiles

Set type: transcription factor binding site profile
Association: gene-transcription factor binding site profile associations by binding of transcription factor near transcription start site of gene in cell line
Measurement: transcription factor DNA-binding by ChIP-seq

Genes, continued:
RBMX STKLD1 GLA ITPA RINL SEC23A TRIM68 TBL1XR1 ETS1 GIGYF1 COMMD5 MARCHF6 ESRRA PRKCD EEFSEC VCPKMT BAP1 TMEM87A JPT1 SNORD1A SMIM15 OXSM SLC23A1 IGFALS CASTOR1
CUL9 TMED7 RIOX1 FIGNL1 NPTN TEX13B CABYR PCYT2 CCDC17 HMGB3 SNORD68 TOP2A GOSR2 H1-4 LENEP SUMO1 WEE1 ATP11B TRIP13 TMCO4 PRNP TEFM FBXW2 NRN1L MBD3
PPP2R1B RBM10 DGAT1 NUP214 LOC646862 RFXAP TMEM60 NFYA RPS27A CNBD2 TRIM65 CTDSPL2 GTF2F1 HMGCR RND1 RELT HLA-DQA1 LOC648044 MCMBP DSN1 GNG13 POLA2 ZNF622 HELZ ZNF93
BUD13 SCT PHF19 D2HGDH PALB2 CRLS1 ZNF397 MYO9B CPOX EAF1 RBM4B TRIM25 RASSF1 TKFC ZNF341 SAFB RSPH6A NUP88 VDAC1 TTC32 WASHC4 S100A13 GLUD1 NUDT6 MAP1LC3B
USP33 GHRL HEATR5B TCF19 PAICS DYNLRB1 ANXA4 UBE2J1 CSNK1D LARP4B KLHDC2 SEPTIN11 LNPEP PMF1 KCNK5 PSPH CREB3L2 TTK FYCO1 PRKACA TEN1 RABEP1 DBNL SNORD23 STAG2
PAM16 H2AC25 PGM3 MIR374C EIF4E G6PD HIVEP1 ZCRB1 TMX1 LENG8 ABHD6 ATP2A3 UPF3A NUDT14 CCT3 MRS2 TET3 SUZ12 ZSCAN25 SLC25A39 MAP2K1 SIAH1 H2AC7 CCDC157 ZDHHC11
DDX42 ARMC1 BPHL HMOX2 REL H4C12 INKA2 TIMM50 MORF4L1 WBP11 EIF2B1 ASL SCFD1 CIAPIN1 CEP192 CDC123 OGDH FOCAD DPP7 PLXNA3 UQCC4 DNPH1 DNAI4 MPLKIP MRPS26
ATAT1 COMMD2 MRPS34 POLD1 ANAPC16 TSSK4 GPATCH4 GSS TMEM81 STRA13 ZNF598 ITSN1 GXYLT1 TASOR TRIP4 PPFIBP1 GINM1 EME2 SHLD2 RSBN1L ING5 SUV39H1 TACC3 SPAG4 NUP50
RFLNA METTL26 GIGYF2 SYMPK DBI ARAP1 HBP1 TRIM46 PGAM5 SRRT PPIL4 RAMAC TRIM3 NOC4L NDUFAF2 METTL14 REEP3 EIF4G1 CDKL3 MANBA ZFAND3 IBTK RWDD2A HSPA8 DUS4L
MSANTD1 PTTG1IP LYL1 ATXN2L ANAPC13 MIRLET7G ATXN2 LRRC57 ENC1 HILPDA MSH4 TOPBP1 TAB2 ESPL1 MPST CTSZ SIK1 MAP4K5 POLR3G CXCR5 PLD4 APTX CARS2 ARHGDIA DENND4B
ZNF205 BRD2 DNALI1 CSNK1A1 PPP1R18 CD48 ZNF839 ZNF436 METTL18 MAP2K4 ZNF12 AP2A1 CARMIL2 HAUS8 LAPTM5 QSOX1 SYAP1 CPT1B MIR1224 DHODH ADAM10 ATG16L2 GNB2 DAPK3 MUSTN1
PDHA1 IRF2BPL ZFP69 CD68 WDR5B NGRN PTBP2 SNRNP40 FAHD2A MRPL51 MPV17 ZBTB33 CCT2 B3GNT9 MCM10 SLC17A9 OGT ZGLP1 NEDD4 INPP5K LDLR SYCE1L SLC26A2 EDEM2 ACOT13
TAF12 PSMC5 RRP1B XRN1 INTS15 DAXX CDNF MCM3AP DYNLL1 SPAG5 NCK1 ATP8B2 SRP9 CD24 SND1 ALDH2 TCTA DCAF8 RPE MAD2L1BP MRPL41 NME3 ACAA1 MOSPD1 PTCH1
SENP3 SLC16A11 FLVCR1 TET2 MIR93 SMCR8 PRKAR2A ZNF443 MTRES1 DOLK TRMT11 QPCTL ACBD5 LTB ISL2 PIGM KAT6B UQCC2 SERINC5 KRTCAP2 STK40 PRPSAP1 EVA1B N4BP2 WDR55
ATRN COX14 PRELID3B RNASEH1 LUC7L2 ORAI1 WDR46 AOC2 LMF2 COA6 COX16 ATF1 NT5DC1 TGFB1 MRPS18A IZUMO4 BRCC3 SLC31A1 CCAR2 FBXW7 SNAP29 UQCC1 ASPSCR1 ZMYM5 ANKRD52
WDR12 MSI2 PHOSPHO1 STRADA ECT2 MXD1 SETD6 MAN1A2 ADHFE1 LRP4 H3C10 EEF1E1 NKAPL RAB26 PRR5 HELLS FAF1 CCDC78 MAD2L2 PAQR4 CCDC97 RBM12 ARID3A RASL10A ZNF426
ARHGAP18 FOXM1 STIM2 RBM7 GP5 LYRM2 DCUN1D5 PNPO MIR141 CIC CAMLG COX7A2L SPPL2B MPP4 ARID3B LAGE3 LETM2 OARD1 TBP DND1 PMS1 SNORD4A GNAS CDKL5 MYBPC3
SNORD19 TMEM106B RRP36 BIN3 TAGLN3 RNF24 YLPM1 SFSWAP PPP3CA SNORA2C POLDIP2 UBE2Z RPL24 TMED9 TULP4 TIPE1 PDPK1 ADAT2 ULK3 RAB5C NIBAN1 SNORD47 ACTN4 ALG14 RIBC1
E2F1 THUMPD3 METTL1 CEBPB RASA2 RSPH9 SIRAL1 ATP5F1E AIFM1 PHYKPL TGM1 UGGT1 MIX23 KMT2A GIMAP5 RAB1B ARL16 PICK1 ATP5F1C PPP1R8 WDR6 SRF PPP4C POU2AF3 MCTS2
SUPT6H LMNB1 POLR1H TASP1 AGAP3 UBAP2 CLSPN ANKRD24 IL11RA WSB1 SLC30A7 UQCRFS1 NUDT8 MIR130B ATP5MF SNORD61 NPC2 RPL36 SEC23B H2BC6 SLX9 CCT6A GDF1 ARF4 PGRMC2
PDAP1 PRPF39 KLF10 E2F3 TSEN34 TRIM28 BEND3 ADD1 NKPD1 DCAF5 TAF2 UNC13D SH2D2A H2BC4 SERF2 SAXO6 ATP6V0C PRSS53 EXOSC6 GRINA PI4KA SIRPA EIF3K CCDC138 SCYL2
CDKN2AIP DNAJB9 NUDT22 ZFP64 DNTTIP1 EBPL CFLAR MIR33A FBXO22 ATAD2 TCF12 OFD1 LRRC45 MIR22HG THOC2 SLC35D1 HAGH DUSP6 SLC1A5 TNRC6B VMA12 RNPC3 POFUT1 HEXIM1 SLC37A4
LYRM7 LPAR2 KLHDC3 ATP5F1B SMC4 CCNT2 TADA3 H4C1 MZT1 DCP2 SNRNP35 ZBTB10 TBC1D16 BSG SDHAF1 URM1 MID1IP1 SENP6 PSMA5 TRIM23 BZW1 TRIM44 PFKP NDUFA1 PIGV
CSRNP1 NXPE3 MTG1 OLFML3 PPP1R3E RNF38 LAMTOR4 B3GNT4 FNBP1 AP3M1 SPAG9 PHF8 PCBP4 SDF2L1 MTDH RGL2 RAB24 CREBZF CRAMP1 SH2D5 NFKB2 SSBP1 CARF BRCA2 PLA2G4B
FREY1 POLE4 ARID1B BLOC1S1 ZFAND2B NOTCH1 TOMM34 MIR191 POLA1 FES PTCD3 PDE2A CHCHD10 CORO7 ZKSCAN1 KCTD11 CHAMP1 UBXN4 MBD1 NUP188 MYO5A ALKBH2 RBM22 NFRKB ADAT1
CD81 CATSPERH UBAC1 CLTA MRPS7 THAP1 ARHGAP21 ANKRD23 CCDC18 POLR2K UBALD2 DNAJB6 RPL36AL XPA USF2 NEDD8 MMP21 EOGT MAP3K4 CCDC38 IGSF6 CAPZB SACK1G BNIP3 RPS27L
TXNDC11 LRRC24 GTPBP2 TFCP2 KLHL10 ANGPTL1 FBXL22 COPG1 MAP3K5 KNSTRN KDM6B UBE2N CHCHD7 GLMP TRMT112 NFKBIZ SUGT1 ICAM5 PAK2 ACADVL ATP5F1D CTSK ASCC3 CFAP68 KLHDC1
ZNF251 ADAT3 UHRF1 GTF3A LRTOMT DYRK1B TSPYL2 H4C8 CPNE1 TSSK3 TGFBRAP1 GPR157 CACYBP RXRB TMCO1 PAPSS1 APP RNASEH2B ACER3 PAN2 SLC25A47 PSMD5 SEC62 UCN EIF3M
UTP18 RABEP2 TK2 PREB SIRT6 MEN1 TEX264 PPP1R37 CHD4 FKBP2 GPBP1L1 YTHDF1 WDR73 TRAPPC1 PHF6 C5orf24 CFAP53 ZNF319 RPN2 ISG20L2 PTGR2 GADD45B DAPP1 FDXACB1 NDOR1
COA5 PACSIN1 BLTP2 RPL41 NUAK1 APLP2 ZSWIM8 FOXN2 CFB EMD PHKG1 MIER1 DEPDC5 PARPBP SV2A GALE CLNS1A NECAB3 TSR1 AIMP1 UTP11 TIMM8A FTSJ1 ST6GALNAC4 FAM53C
HRC ORM2 FLII IPPK IDI1 ATPSCKMT HACD3 NAA20 DUSP22 DMTF1 MOSPD3 MRPL28 SAT1 P2RX4 NUFIP2 L2HGDH HIGD2A SDHA H2AC12 SYNJ2BP APOE VAV1 DNAAF2 SLC10A7 NHERF1
WDHD1 DDX39A PUM1 RRH ANAPC11 SBNO2 ZBTB7B PANK2 OPN1SW BCL10 CIZ1 APPBP2 CAPN10 PYM1 ADAM15 LYPLA2 C12orf60 SRRM2 GFER SNORD103C EXD2 SNORD33 WDR62 PHLDA3 TMEM18
PKMYT1 NSUN4 MICALL1 CHMP6 NOXRED1 GSK3A HSP90AA1 ANGPTL4 FIRRM LRPAP1 CYB561D2 C4orf33 INAFM1 SLC5A6 MRPL32 MRPS27 CKAP5 ATF4 RB1CC1 KIF20A ACOX1 ZWINT TRMT1L UIMC1 BLOC1S6
SLC25A15 TMEM221 CARHSP1 EIF4ENIF1 ZFAND2A UBQLN1 CSNK2B NKTR MIR421 TNFSF8 GTF2A1 TKT ARMC8 TRAPPC2 PAIP2B ATRIP PTGES3 DTD1 WDR1 RRS1 INSYN2B PHF12 GRAMD1A NEIL1 F8A1
LIPT2 C19orf67 CD79B PMS2 IFT80 ITPKA NAA25 MEF2A JDP2 H2BC21 MTREX ANKRD10 RAB11FIP1 CAMK2G PRKX FAM156A BAIAP2 SNORA23 MEF2B VPS28 DPH7 CNTROB ZBTB48 TIPRL LAMTOR2
DGCR8 KDELR2 CPLANE1 LONP1 PSMD8 ZFP36L2 ELOA MTRR HAS3 IVNS1ABP ACOT7 APBB1IP FTSJ3 MTHFD1L CCM2 SMARCC1 CAND1 JPT2 RNPS1 KIF2C STK4 LGALS1 PLCL1 ABCB10 PRR3
ACBD3 CTR9 TMEM263 ARPC5L STRN3 KIF11 H4C9 INPP1 RPUSD1 WDR90 ROGDI MTHFD2 UBXN7 AKT2 SLC25A44 TMEM242 PSMB9 SLC35B3 SOCS4 UBA52 BATF COQ8A ZIC5 FAN1 EBF1
TXNL4A SELENOH TMCO6 RBL2 MYDGF TNNC1 TP53INP1 ZC3H13 MIR25 RCSD1 DDX50 C4orf46 PECR ZNF202 BRICD5 MFSD2A ACTG1 GADD45A LSM12 DHX35 EFNA1 MIR34A SESN1 SLC39A14 THADA
YRDC C7orf25 NAAA SOCS2 CHEK2 PPP1R14B ZNF263 PYURF MBD5 PPP2R5C CNNM3 ZBTB44 CCNT1 PAXBP1 AHCY MFSD2B CSRP1 H4C2 RNF19A SPEF1 CALM1 C2orf76 EPOP MFSD6L NCF4
H2AC15 TMEM209 IRF2BP2 STK11 UPF1 MTMR11 ADAM18 BAZ1B MAST2 SRSF9 RCCD1 TUBA1B ZNF655 WTAP APC DUSP23 PPIG THAP4 ATF3 SSB ELMOD3 RPS6KA4 RWDD2B GTF3C2 MMGT1
GNPTG EIF2S2 TAF13 ZFP82 KIF4A UBE2E1 SLC39A4 GZMM FAM174A VPS26B TBXA2R SMC3 INTS6L NCKIPSD SAPCD2 SRPRA CALU HMGN5 HPRT1 TBC1D24 MTARC1 BTK SLC25A43 ARL5C RAB35
FOXO3 BABAM2 RASSF7 GIT1 SANBR YKT6 IMMT HNRNPH2 HTRA2 KCTD15 SLC7A6OS SNORA62 DAGLB NLN EEF1AKMT2 ZZZ3 ADAM9 RNF10 ARRDC2 PDS5A TAF11 IRAK2 GTF3C6 SEC14L2 CUL7
STX5 ASH2L GPSM3 PKP2 TROAP PPP1R27 ZKSCAN3 MAP4K1 MED8 BTD ZNF644 AGPAT4 CEP350 EMC7 C1orf56 CEP295 POLI AGER LRRCC1 AFG2B MIR1306 C4A CLASRP GPD1 PCP2
MDC1 PSMC1 MAPK6 SLC19A1 UBE2B SYNGR4 AKT1S1 SRSF1 EPS8L1 RNF145 GSTM4 ADA AMDHD1 CFAP141 CINP RBM15 SLC30A6 RAD54L FBXL12 TRAF4 CHMP5 ACADM MIR98 ERGIC2 TSPAN31
ODF2L MAPKAPK3 C1orf54 CIDEB HDGF PEAK1 PINX1 JMJD6 FGD3 TTC38 SEPHS2 PHC3 MAP3K12 STAM CRIPT H2BC9 ATF7 PIGP RAC3 OSBPL7 SRPK1 NDUFB9 POLG2 XYLT2 FBRSL1
XRN2 NAMPT IPO5 ZCCHC18 CDK5R1 KIFBP ASCC1 SACK1D USP42 GATAD2B HGSNAT SLC25A51 PRRC2B COMMD3 IGFBP2 ASIC3 ACAD10 ATP13A1 HGH1 BRMS1L EXOSC7 SLC16A4 RABIF FASTKD4 TNF
PSME4 USP11 PHKG2 STAB1 ETV3 TADA1 AK7 LSM1 PDIA6 EEF1AKMT1 TRAF2 CCDC15 MIS18A TIMM17A UBL7 ALDH16A1 GP1BA SLC9D1 ATP5MC3 GLIPR2 PIP5KL1 TM6SF2 SCAF11 CBFA2T3 KAT7
NEK1 AASDH CROCC CAMK1D METTL23 PARK7 SUGP2 GTPBP4 MASTL SRA1 EIF2D AKAP5 ATG9A YEATS4 RPLP1 OSER1 DESI2 OLA1 ANKRD49 URGCP LIMD1 STRN POLR2J STT3B CFAP100
CLIC1 ANKIB1 DNASE1L2 TULP3 SLC4A2 ITGAV TRIM35 RHOF ACAT2 CDT1 SMU1 DTNBP1 RPS15 IMPDH1 ZNF384 CHMP3 SDHAF2 PROX2 TMF1 TGS1 TOMM7 FNIP1 ELOVL7 ZNF148 FANCE
RPS19BP1 WDR74 CIRBP LRRC40 CUL1 CHKA ZNHIT1 HSF1 ZZEF1 DPH2 NKRF STXBP3 EXO5 PPP1CA HSPB6 MRPL4 ADI1 CD79A TRIM13 RETREG3 HARS2 GOLGA7 EIF4A1 FOXJ3 SLC39A5
ZNF91 TRIM45 GGA3 SETD7 FBXW5 SPTSSA TTC27 TCAIM RPL10 SLAIN1 ATP5MJ EIF4EBP2 ZNF213 GDI1 FKBP3 ERO1A DOK1 C1orf50 USP21 GRHPR GLT8D1 OAT NPEPL1 EPB41L5 SMNDC1
ZCCHC2 RBM3 NEK4 BTG1 CCER2 NDC80 NCOA3 BCAM TMEM70 IFI35 TXNDC9 SLC10A3 DRG1 DUSP11 MPV17L2 EML4 SSR3 NOCT NDUFA13 MYL12A LY6G5B NISCH LDB1 MTMR2 CLCN4
C14orf119 DLGAP5 PIP4K2B MGAT2 PPM1F RHOC USPL1 SLC66A1 SLC23A3 GTPBP6 PWP2 SLC52A2 SYNRG SMIM7 NINL PLSCR2 HOXA1 PIGB SNRNP48 ZC3HAV1L CTRL CDK6 RNF11 H2BC11 CASK
SMIM19 FAM13B NDUFA2 EMC10 ZSCAN10 GPBAR1 EIF2B4 ZSWIM7 PAN3 LARP1 TMEM253 CAMK2D NSRP1 ESYT2 CHCHD5 WDR18 NR2C2AP HMGB2 PIGF PDXDC1 BRK1 RGS2 PEX5 DNAJC7 MBTD1
ACY1 VANGL2 WDR5 TMEM68 UBXN11 DPH6 ATP6V0A2 ZNF665 LYAR SNORD1B TOB2 HYOU1 LIMD2 MIEF2 COQ9 POLR2I SRSF5 SNRNP200 SNORD52 EMC6 TTC23 NOLC1 SIMC1 PRUNE1 FAM76B
AJM1 VPS4B BTBD9 STAT1 PPCDC IMP3 SMYD5 AMD1 SCAPER DHCR24 TRMO ATP5PD ZNF574 XRCC6 LRRC69 SLC39A1 QRSL1 UBE2V1 BAG1 POLB OTOA GCAT NLGN3 NUMBL FAM174C
RABL3 FSCN3 CTC1 SPATA2L CDC42SE1 CEBPG COMMD7 ARB2A LAS1L OCIAD1 OSM AGBL2 TOR1B NELFA TUBB2A BIRC6 TATDN1 UBL5 UBR5 SLC38A1 SLC35D2 LAMTOR5 PEX6 CFL1 HCFC1
SNORA5C ALPK2 TOP1MT MACO1 NSL1 PDCD5 USP49 CHAF1A CEP76 CMYA5 CNOT2 FBRS PQBP1 CNOT8 RAB27A PDLIM5 IRF3 DHX37 MAP4K2 TIMM23 MCM2 CSE1L DAP3 ECSIT MIR106B
PBX3 ADRM1 GFM2 TRAF3 GPX4 GAL3ST1 SLC25A42 PET117 MYO1E NUP153 KLHL7 NAA30 CCDC40 SLC1A4 ACSL3 LZTS3 CCNB2 SNORA69 CIT ELP3 EP400 HNRNPA0 ANAPC4 QSOX2 PCSK7
DDIT4L CZIB PTCD2 SPSB2 PDP1 PRMT2IP TDP1 SRSF11 TTI2 CLK4 POLR3C SLC25A10 PARG PRPF40A PDCD6 SLTM CASC3 C8orf82 HK2 MFAP2 ARID5A EIF3C RNF214 SLC16A8 TSSK2
FOXO1 CNNM4 PRDM11 ID2 PRMT2 RAB11B TNFAIP1 RDM1 NAPEPLD PUM3 TAF1 ILKAP AGO1 SNORD66 USP9X ZBTB49 FAM229A LAMTOR1 KLHL21 PACC1 IFT20 KLF7 MTMR12 ZSWIM9 ACOT9
BLCAP NDUFB8 MIR424 RAB14 CACTIN ARL8A CSDE1 SNHG10 MIR144 UBE2G1 ACTR10 SFPQ C2orf68 ATP1A1 SAFB2 TCF25 CLTC VAMP4 IMPDH2 ZNF142 FLNA CDKN1B LRBA KIAA0319 BCL7B
PARP3 ZNF280C ZSWIM6 FAM24A TOMM40 PRPF8 USB1 EIF3G CABIN1 POLR1A PLEKHH3 UTP14A CENPL LRRC59 DAZAP1 EIF2AK2 TP53INP2 CDKN1A PPP1R16A EIF2AK1 SNAPC1 ICAM4 ACTN3 PLXNB2 ARMCX5
ACKR3 SAMD1 CASP3 TUBB2B NOP9 NPB BMP8A H1-2 ZNF275 CENPV CD151 NDUFC1 FNBP4 MSH2 CDK5RAP1 ZFP1 NXF1 RAB8B ACOT11 OXLD1 B4GALT7 ZNF775 DONSON WDR75 LSM4
TMUB2 OGFOD2 SNX10 FMR1 TRIM11 CEP57 ZNF780A SPAG1 HSCB R3HCC1L APPL1 BBC3 RAB8A SOCS3 TEPSIN FBXO11 DARS2 H4C14 EIF5A SF3B6 ZNF827 B3GAT3 CUL4A CCDC24 AP4S1
HNRNPR COPS3 RPS6 TRIR RAB9A TMEM164 MED14 MRPL55 COQ7 RAB5IF CIAO2A SCAND1 TRAF3IP3 ARHGAP33 PCLAF GPR62 PRKAB1 UBE2F SOS1 RPUSD2 SNW1 CDC5L ASB3 SNORA44 ZC3H4
RIPPLY3 SC5D ZNF595 VEZF1 STARD3 SUMO3 SMARCA4 ECH1 GPALPP1 DDX46 SF3B5 NUPR2 KCNJ13 WAC FAAP100 SCG5 MIR671 TMEM17 DDAH2 ARFGAP2 TXNDC12 NIBAN2 CDPF1 CIPC GPS2
SIPA1 TARBP1 VPS29 CPSF3 TGOLN2 PPP2R5A VAPA UNKL GTF2A2 VAMP2 TMEM101 MIR497 CREBBP EEA1 PAFAH1B1 MACIR ATP5PB ZKSCAN8 CXorf65 TTC13 TSPOAP1 AURKA TFG STRIP1 DCP1A
BAG6 TOB1 CEP57L1 FUS PDCD10 C19orf12 RTCB DDX56 PDCD11 ARHGEF1 TMEM170B SNHG9 TYK2 BRD10 CLP1 PGAM1 AIRIM NUP42 RIC8A COX6B2 NDUFV2 TSTD2 UBAC2 PCK2 UBAP1L
CASP8 CENPI RANBP1 KPNA3 TOE1 LRCH4 PKN2 GATB RPS11 TMEM63B C19orf53 MRPS28 PIGY GTF2B SAP30L VPS35 SPTY2D1 COPS5 UBL4A PIK3R1 DDX21 TUT1 SPG11 ADPRHL1 MAPKAPK2
MYG1 UBE2C TARS2 ITCH SCAMP2 DET1 PPIL3 DRC8 ABHD8 ULK2 ULK4 MIRLET7D UGDH VWCE MAP7 RBMXL1 POM121 PEX2 AFF1 SSRP1 RUMY1 TRIM17 NONO RPS6KB2 CDV3
ANXA7 PKN3 RCOR2 NDUFS6 MINK1 WDR13 MRPL2 MAP1LC3A BLOC1S2 ITGAL RSRC2 DPM1 H2BC17 JTB ALDH3A2 RALBP1 TRMT44 DDB2 TMC4 SNX9 MRPL52 TMEM223 FBXO45 GPR75 CASP9
NRBF2 MEX3C XRCC3 AAMP PINK1 PRPS1 PPIF MLLT11 TMEM190 VPS37C CBX7 PLEKHA2 ARL5B SEC24C GGACT EPM2AIP1 CLCC1 MIR324 XRCC5 IL17RA EFCAB11 OSGEPL1 FAM107B CSTF2 LARP7
SDHC DNAJC13 TERF2IP TMSB4X IMPA1 RCE1 ERGIC1 H2BC15 MINPP1 RTN4IP1 SCAMP3 GJC2 POMK ATP6AP1 IFT140 TAF4B LLPH CDCA4 ICAM1 DCAKD SON MIR423 STAT5B GART PDK1
BOLA1 C1orf35 MDP1 LAMTOR3 EIF1 TATDN2 STIMATE WARS2 GSTP1 SCAI CAPZA1 CRY1 GMPS RPPH1 PIGZ ZRANB2 GTF2H3 MIR192 DNAJA1 PRDX4 SIX1 ARHGDIG ASXL1 CCP110 ALPL
GPRASP1 BCLAF1 AGO3 HUWE1 CREB1 KLC2 POLR2B TACC1 TYW3 AP2B1 TBC1D20 PIGS SCAF4 ZNF394 IFRD2 TENT5C TNFRSF12A ZNF746 BRD9 NKIRAS2 WDR53 NUP37 TSLIG3C SLC46A1 MCCC2
RHOBTB1 H2AZ2 EMC4 DRC5 SNORA15 H4C4 FSAF1 ARSA KDM4B LSM2 PIAS3 FBF1 GABBR1 POC1B ING4 MIR425 CPT1C LRP8 PBXIP1 SP2 KAT8 RPRD1B GLMN ST3GAL3 RHOB
CD2BP2 ATP6V1G2 MSL2 XKR8 RMND1 ORMDL2 HCCS ATF2 SNORA68 TXLNG AURKB CCDC9 PARS2 CENPQ KAT6A RNF6 ITPR3 MTSS2 GMIP CDK9 WAPL RANBP2 IPO4 RALGAPB MSTO1
VDAC3 MIR2861 TRAPPC2L GBA2 ARL5A WDR82 TENT2 SNF8 CHPT1 NDE1 HAUS3 SEMA4G CCDC91 TELO2 SDF2 CCDC169 NUFIP1 EIF3J METTL8 TMEM230 RASL11B WASHC3 PIM2 FRMD6 GET4
FAM120AOS LACTB2 ORMDL1 CD44 MAPDA HMG20A GNG4 CEP63 CHD1 DOCK2 SEH1L ZBTB11 TTLL12 TANGO2 SUN2 PPM1L DMAC2L BRWD3 ATXN7L3 METRN FCHSD1 PFAS PIK3R2 CAGE1 PFKL
ATG4D C17orf58 ZFX CCDC174 ZNF669 ZNF48 PDHX CSF2RB ERP27 BUD31 ARHGAP12 IFI27L1 DDI2 SCAF8 NQO2 DENND1B ADSL DDX41 PIGH TMEM165 MTERF3 IMP4 MTFR1 AVPR2 RBM14
RAPGEF6 FAHD1 SNRPG GNL1 CSNK1G2 GGN TAF4 DCUN1D2 USP34 COG5 ANLN ZNF274 AKAP8 REPIN1 DTD2 ABCC10 MUC1 SETD3 PROB1 MRPL12 CETN3 MDK BACC1 BTBD1 SNORA17B
UPF3B AARS1 ELOB GLS TMEM129 B4GALT2 USE1 CCT6B VASP METAP1 NAB2 TMEM42 NCBP1 H2BP2 IKBKE C15orf40 VCL MAX RAB3GAP1 SUMF2 EIF4E2 TCP11X2 VPS33B ABCG4 OVCA2
PLEKHG3 USO1 NFE2L2 IP6K3 PTPA AGPAT1 TBCK IFT74 CS ACTL10 RAI1 LTC4S COL9A3 GALC SNORD57 MIRLET7I JAGN1 MAFG GGNBP2 CHTF18 PDHB SYNE4 BEST2 AKR1B1 FLI1
KTI12 GPAA1 CSRNP2 PLOD1 IL4R DHPS YDJC CTCF BSCL2 MIR148A ATP5MG DHX58 SLC50A1 B4GALT1 CHRNA10 TMEM88 PRIM2 LIMK2 PLBD2 MSH6 GLE1 CXorf38 RBCK1 CNOT4 POMT2
ABCB6 ATP5MK KIF22 PTRHD1 PIGK KHDC4 FXR1 PPP2R5E PDIA2 GGNBP1 PIP4K2C IAH1 COX7B ARHGAP24 METTL25B ZNF32 BMPR2 USP39 TRIM41 HERC4 CTDP1 STT3A LTB4R2 UBIAD1 MIR27A
SLC25A5 VCP PA2G4 RAPGEFL1 MRM3 TM7SF2 TBC1D15 YARS2 PRICKLE3 KATNBL1 NSUN6 PIM1 ZNF410 NAA16 ITPR1 IRS2 MIS12 TGFB2 PDK3 ALDH9A1 SPOPL ENTREP3 MAPKAPK5 INTS7 SNORD37
ITPRIPL1 STRADB MPHOSPH10 WNT10B TSLIG3A SNORA75 ZNF761 H2AC4 AFF4 ZNF367 EPRS1 ACAT1 GARIN5A ZDHHC12 DESI1 CBL PPP1R21 C1GALT1C1 NASP TUBA1C LLGL2 IER3 RSBN1 INTS2 TRIM40
ABCD1 LEAP2 GNPAT SLC2A8 GSTZ1 COA4 TBL3 MLYCD NOM1 ARFGAP1 ACRBP KLHL27 ZMAT2 PHF21B MICOS13 MRPL36 C6orf89 PFDN5 SNORD69 UTP15 TICRR RNH1 ATXN10 NOXO1 RMDN3
SNIP1 RNF41 PDZD11 INSIG1 PPP2R1A NAA38 PSPC1 FAM120A FRMD8 GET3 TOR4A MPZ TCIRG1 BBLN G3BP1 SGO1 MDH2 B3GNT8 MAPK1 DEGS1 ARMC5 TREX1 ANTKMT MAB21L3 ATP7A
SKIC2 XPO1 VPS13C DNAJC28 SNAPC4 PDIK1L PARP11 RBFOX2 TRABD ITGB1BP2 UBALD1 SLC25A29 ALDOC DPM3 PGGT1B SLC29A2 POLR2C NAPRT PSPN CSK UXS1 KIN RNF8 MEA1 ADAM32
PARVG GEMIN6 VPS8 SMS PEX11B TEDC2 HES5 NANP UQCRC2 PCGF3 AFG3L1P MGST2 PRKCI SMCO3 PPIL1 SYTL1 IK MAP4 FKBP7 TBC1D13 MYCBP MIR718 ARIH2 PKD1 AMIGO3
GPAT4 RLIM FOXRED1 VKORC1 RHOA CDH24 CLPTM1L CREG1 BAZ1A RELA KLHL11 GALK1 NMD3 SLC22A15 AGL TIPARP CDC34 KIF2A NF1 ARPC1A ECI1 HPS3 VIPAS39 ZBTB4 SF1
IST1 CPNE9 SYNCRIP CCDC137 GLB1 TXNDC5 ARHGAP4 SLC25A33 RRN3 RPP21 CERS1 STX16 PTP4A2 RBBP4 TM9SF1 CTDNEP1 CUL5 FBXO48 TUBGCP4 GPN2 SMPD1 CRK HYAL3 KCNK7 PYGM
SLC35F6 SNORA78 DCTN5 GPANK1 PDGFA RAB33B ZNF395 LEO1 FAM222B SFT2D1 TM2D2 MIR3960 SLC25A17 PSMG4 BAG4 DQX1 KSR2 TSR3 CRYZ AP5M1 TMEM86B C8orf76 CARD9 NUP107 ACAD9
DUS3L SP110 SNUPN FASN MAPK8IP3 RPL8 TGFB1I1 FOXJ1 MAGT1 TRAPPC14 SLC7A3 H2AC14 PPP4R3A ARMC7 ZNF414 DHX29 MRPS24 FDXR IL4I1 MTA3 GDPD2 TXNL1 PTPN22 ZNF710 NLRC5
EIF3I AP2M1 BAHCC1 CCNE1 RHOBTB2 ZMYND10 NUP210L CREBRF VASN LSM7 MTA2 AKAP8L MRGBP MREG PRKCB LOC100129924 ADPGK CIAO2B MRNIP ZNF653 TMPO STARD3NL H1-1 RAB3A LZTR1
TDG PPP1R15A DTYMK RGMB MARVELD2 GIT2 COASY RREB1 MOB3C ARFIP1 HEATR3 STRAP SLC16A10 NIN CRLF3 TTLL4 CTDSP1 F2RL3 HMGXB3 CORO1B RFX3 SEC24A DHX16 DNA2 PRR12
FARSA KLHL35 MRPL37 ALKBH1 ACIN1 TBC1D7 CFP FBXL13 HAAO MIGA1 ABCD3 ISCA2 FCER1G SCFD2 FAM151B BRD4 ANKRD37 PSMC3IP GGCX PIBF1 HNRNPD FAM89B BCL2L11 SLC44A2 WNK4
TNFRSF14 H2BC13 U2SURP RPS18 CLHC1 PTBP3 IL2RB TCEA1 STAU1 KDM8 DNASE1 CDK10 EEIG1 DUSP12 EIF5 AP5B1 AVL9 TMEM179B NDUFB2 NABP2 ZBTB41 ANAPC2 MIPOL1 RNF215 ACD
AACS PCBP2 SLC9A6 KYAT3 CDC42EP3 FAM120C NELFE SAC3D1 INPP5D LATS1 ERCC4 SLC35F5 PPM1G UCK2 QKI SIRT7 SELENOT COG1 SLC25A3 NCAPD2 PYCR1 THOC5 FEZ2 COX7A1 AFG2A
PPP1CC TMEM185B RBM48 ZC3H7B RNF19B OTUD1 SBDS CRIM1 CYP20A1 UBR7 POLR1D TMEM234 TNRC6C MAN2C1 EIF5B GLYR1 PNKP CRYL1 TOR1A SNRPC CAPN7 SNX6 EPB41 NDUFA6 SEMA7A
TLL2 MFAP3 CHMP7 ATRX HMCES RPL18A NUDT5 ABCB9 JMJD1C SSX2IP KIF23 KIF1C FBXW4 LRRC28 SNORA16A DIMT1 PLOD3 FOXA3 PPA2 PPP1R35 ITM2B RHBDF1 ACBD4 ZC3HAV1 BORCS6
HCFC1R1 MKKS TSR2 GCC2 GDPD1 KCNJ14 SEC14L1 CCDC154 PTPN2 IL10RB SCLT1 MROH8 RMI2 FYTTD1 SASH3 BCAT1 GRK6 NDUFB4 RNF2 NDUFAF8 TIMM44
